frontonasal dysplasia 1
Homo sapiens, Alliance of Genome Resources disease annotations

A frontonasal dysplasia that is characterized by hypertelorism, wide nasal bridge, broad columella, widened philtrum, widely separated narrow nares, poor development of nasal tip, midline notch of the upper alveolus, columella base swellings and a low hairline, and has material basis in homozygous mutation in the aristaless-like homeobox-3 gene (ALX3) on chromosome 1p13.

Identifier: DOID:0081045
Synonyms: FND1
Parent terms: is a autosomal recessive disease; is a frontonasal dysplasia; is a dysostosis; is a Hypertelorism
Evidence codes: IAGP association of genotype and phenotype

Associated genes (1):
- ALX3 (ALX homeobox 3): implicated, IAGP
